Organism: Homo sapiens
Source: Enrichr library PFOCR Pathways 2023
Set type: genes read from a pathway figure of a published paper
Resource: https://pfocr.wikipathways.org/

Genes (28):
- APC (APC regulator of Wnt signaling pathway)
- AR (androgen receptor)
- BRAF (B-Raf proto-oncogene, serine/threonine kinase)
- CDC20 (cell division cycle 20)
- CDH1 (cadherin 1)
- COPS5 (COP9 signalosome subunit 5)
- CUL1 (cullin 1)
- CYLD (CYLD lysine 63 deubiquitinase)
- DNMT1 (DNA methyltransferase 1)
- E2F1 (E2F transcription factor 1)
- ERBB2 (erb-b2 receptor tyrosine kinase 2)
- FASN (fatty acid synthase)
- FBXW7 (F-box and WD repeat domain containing 7)
- FOXO1 (forkhead box O1)
- MDM2 (MDM2 proto-oncogene)
- MDM4 (MDM4 regulator of p53)
- MYC (MYC proto-oncogene, bHLH transcription factor)
- PHF8 (PHD finger protein 8)
- PTEN (phosphatase and tensin homolog)
- RBX1 (ring-box 1)
- RBX1-PS
- SKP1 (S-phase kinase associated protein 1)
- SKP2 (S-phase kinase associated protein 2)
- SMAD7 (SMAD family member 7)
- TRAF2 (TNF receptor associated factor 2)
- TRAF6 (TNF receptor associated factor 6)
- USP14 (ubiquitin specific peptidase 14)
- USP7 (ubiquitin specific peptidase 7)

Set: PMC7651821 F2
Study: PMC7651821
